Organism: Homo sapiens
Source: ChEA3 tissue library, heart
Content: genes co-expressed with the factor in samples of this tissue

Co-expressed genes (300):
STAG1, PIBF1, VPS54, SMAD5, ZNF654, MAN1A2, KIAA1586, CMTR2, IFT88, SCAF11, ATP11B, SWT1, APPBP2, AASDH, TASOR, PTAR1, ZBTB41, ATF2, PIK3CA, GPATCH2, PALS1, OSBPL8, LTN1, SRBD1, ANKRD50,
MANEA, SNX13, SUZ12, EXOC5, ETAA1, PANK3, LMBR1, LRRC40, ZNF354C, MED23, CRNKL1, ZFYVE16, ZMYM1, UBA6, TNPO1, PDS5B, ARID4B, KLF12, CNTLN, MIB1, HECTD2, SP4, KLHL9, NEK1, LRP6,
ZBTB33, ZNF644, PKN2, ZNF518B, TMEM106B, TBL1XR1, MLH3, MAPK8, ZNF501, FAM135A, TBC1D12, MAP3K2, TMTC3, CEP290, THUMPD1, TBC1D32, WDR5B, PDIK1L, FOXN2, SETX, ZDHHC17, ORC5, TAS2R14, AGPS, AC159540.14,
CEP162, NBN, TRIM23, AGBL3, TOP2B, PIGN, BARD1, NHLRC3, CCDC88A, SEPSECS, NPHP3, MINDY3, BTBD7, KRABD5, ARFGEF1, IL1RAPL1, TRNT1, ZMYM5, CCDC50, ZNF12, KIAA0825, SIKE1, ELMOD2, ZNF184, TBC1D19,
ARL6, NEDD1, ZNF451, TAF2, CLHC1, EEIG2, ZBTB6, ZNF594, FIGNL1, CDK19, ATM, RPS6KC1, IMPG2, RAD51B, SKIC3, SPATA7, RAPGEF6, CSRNP3, IBTK, CD2AP, WASHC4, LNPK, ZNF37A, APC, CSNK1G3,
ZNF678, GEN1, APAF1, CNOT6, ZBTB10, ZNF254, VIRMA, MORC3, DOP1A, RAP2A, ZHX1, EFCAB13, ZFX, FEM1B, SLC30A6, GPSM2, BBS10, PJA2, SLC12A2, ZNF180, ARL5B, WDR36, ZNF449, FPGT, KBTBD7,
RANBP2, RLF, ATAD2B, RSPRY1, SF3B1, TCF4, MKLN1, MACF1, PGBD2, FAM111B, DNAJC13, HLTF, DLC1, ZNF284, SEPTIN10, CLTC, RLIG1, KITLG, DPY19L1, SMC6, ARB2A, NBAS, IREB2, STYX, PRMT9,
RANBP17, ITCH, SPTLC2, EFCAB7, ARHGAP5, BDP1, RUFY2, VCPIP1, ALG9, JMJD1C, EFCAB6, LCORL, RASA2, ING3, MIS18BP1, POLR1F, RSBN1, RBAK, ALG6, DCK, GMFB, RAB33B, ATRX, PIK3C3, MMP16,
CACUL1, EEA1, SYCP2, CEP192, VPS50, WDR35, FBXL2, USP1, CHM, NLGN1, VPS35, ARHGAP12, SLF1, SRFBP1, PYGO1, BCLAF1, POC5, ZXDA, TAS2R31, TOPORS, ZNF627, NUP58, ZNF14, KMT5B, STAM2,
CAPN7, LIN7C, NAA35, GAS2L3, DPY19L1P2, N4BP2, CRYBG3, ZNF709, YIPF6, ETNK1, CENPC, BIRC6, ZNF568, FAT4, SAMTOR, ZNF480, BLTP1, UBR1, ANGEL2, LIN54, FNIP1, DENND4C, AKAP10, ARHGAP29, GNAI1,
UBXN7, TCF12, SCYL3, SEC22A, FANCL, CARNMT1, ARID4A, DESI2, ZNF510, SLC30A7, SMARCAD1, MYO9A, GORAB, GCFC2, SLC35F5, IKZF2, HECTD1, ZNF776, DGKH, HACD4, SPICE1, CAMSAP2, SLC25A24, EXOC1, PUS7L,
RP11-749H20.3, SNTB2, RP2, CCNT2, BTBD8, CDC27, MSH3, SAXO6, KLHL20, ZNF224, ACTR8, CDKAL1, LYSMD3, RDX, CDK6, ABHD13, ZNF107, UBTD2, CEP57, STK3, TTC3, AC092881.1, TXNDC16, ZNF772, RAD54B

Transcription factor: ZNF624 (zinc finger protein 624)
